Organism: Homo sapiens
Source: Harmonizome dataset DisGeNET Gene-Phenotype Associations
Set type: phenotype
Association: gene-phenotype associations curated from genetic association studies
Measurement: genetic association by data aggregation from genome-wide association and other genetic association studies

Genes (42):
- ACD (ACD shelterin complex subunit and telomerase recruitment factor)
- B3GALT4 (beta-1,3-galactosyltransferase 4)
- B3GALT6 (beta-1,3-galactosyltransferase 6)
- CD34 (CD34 molecule)
- CDC42 (cell division cycle 42)
- CDSN (corneodesmosin)
- CREM (cAMP responsive element modulator)
- CTNNB1 (catenin beta 1)
- DHX16 (DEAH-box helicase 16)
- DMD (dystrophin)
- DOCK8 (dedicator of cytokinesis 8)
- EIF6 (eukaryotic translation initiation factor 6)
- ELANE (elastase, neutrophil expressed)
- FAM20B (FAM20B glycosaminoglycan xylosylkinase)
- FUS (FUS DNA/RNA binding protein)
- GFI1B (growth factor independent 1B transcriptional repressor)
- HOXA3 (homeobox A3)
- KMT2E (lysine methyltransferase 2E (inactive))
- LSM2 (LSM2 homolog, U6 small nuclear RNA and mRNA degradation associated)
- NCOA1 (nuclear receptor coactivator 1)
- NCOA2 (nuclear receptor coactivator 2)
- NCSTN (nicastrin)
- NGF (nerve growth factor)
- NPC1 (NPC intracellular cholesterol transporter 1)
- NTRK1 (neurotrophic receptor tyrosine kinase 1)
- PAK1IP1 (PAK1 interacting protein 1)
- PRPF8 (pre-mRNA processing factor 8)
- RHO (rhodopsin)
- RPS19 (ribosomal protein S19)
- RUNX1 (RUNX family transcription factor 1)
- S100A4 (S100 calcium binding protein A4)
- SBDS (SBDS ribosome maturation factor)
- SCN1B (sodium voltage-gated channel beta subunit 1)
- SETD2 (SET domain containing 2, histone lysine methyltransferase)
- SF3B1 (splicing factor 3b subunit 1)
- SIPA1L3 (signal induced proliferation associated 1 like 3)
- SLC2A2 (solute carrier family 2 member 2)
- SNCA (synuclein alpha)
- SRC (SRC proto-oncogene, non-receptor tyrosine kinase)
- STAT3 (signal transducer and activator of transcription 3)
- UMOD (uromodulin)
- VTN (vitronectin)

Gene list: Maturation Defect
Link: https://www.disgenet.org/browser/0/1/0/C0334070
